Transcription factor: ZNF384 (zinc finger protein 384)
Species: Homo sapiens
Database: ChEA3 tissue library, cervix
Content: genes co-expressed with the factor in samples of this tissue

Co-expressed genes (300):
TMEM214, CHERP, DNAJC11, SETD1A, CRTC2, UBAP2L, ALG3, INO80E, TRAP1, ATN1, CNOT3, ATXN2L, DDX54, PELP1, DNAJA3, DHX38, NOC2L, QRICH1, DDX41, SRRT, EIF3B, SOX12, UBE2O, PRCC, PPAN,
CCDC137, AC068134.10, STX10, DNAAF5, CDC37, UBQLN4, PRKCSH, USP21, GORASP1, CCER2, NPRL3, TEAD4, ASPHD1, RAP1GAP, WDR46, SF3A1, SCARB1, DAZAP1, ANO8, CCNO, SRM, DPH2, RTL8A, POMGNT2, AC006011.4,
B4GALT2, RNPS1, ZIC2, MED24, RNF44, CLPTM1, CTRL, IDH3G, SNRNP70, U2AF2, GRINA, XXYLT1, KRI1, PPP5C, RNF220, DDX23, EMD, MDC1, RNF167, PEMT, RPAP1, PPME1, FTSJ3, ATG9A, AC112497.1,
SLC25A6, FOXM1, THOP1, POLD2, TUFM, TAF6, HSD17B1P1, CLASRP, MEN1, ENTREP3, GTF3C2, FAM131C, LAS1L, PLK1, ANKRD13B, CDK16, EDC3, SUPT5H, B4GALT3, TMEM147, CLK2, BRPF1, TCF3, KDELR1, TCEA2,
GDI1, TCOF1, DDA1, UBTF, KCNQ4, SMARCA4, MBD6, FARSA, CNNM3, TMEM9, BSG, RHBDD2, TATDN2, ZC3H18, FXR2, SAMD10, AUP1, RP13-128O4.3, WHRN, SGTA, MLF2, REPIN1, PTPN23, ZNF768, PYCR1,
TJAP1, INCENP, ZDHHC9, SIX2, AKAP8L, TRMT1, PPAN-P2RY11, ACP2, SF3B4, CTU1, SMYD5, CARM1, PTBP1, OTUD5, MRPL4, YJEFN3, HMG20B, RRP9, SCAP, ATP13A1, CCDC86, ZDHHC11, IMPDH1, CBX2, GPR108,
EXOSC5, ABCD1, CRYBB3, AAAS, LLNLR-304A6.2, HOXC6, NCKIPSD, MCRIP2P1, RBM10, VKORC1, UBQLN4P1, PIERCE1, DCAF1, SIRT3, CCDC124, METTL13, E2F1, COASY, FBRSL1, LRP5, P2RX5, SAC3D1, SF3A2, PIH1D1, FGFRL1,
NOC4L, INPPL1, NOP2, PLPPR2, NUDT1, CLPTM1L, LMAN2, UBE2M, AGPAT1, SSRP1, KRTAP5-1, PCGF2, GPKOW, SLC35B2, AKAP1, SAMD1, MEF2B, BYSL, RAD23A, PIGT, MPV17L2, TMEM109, CHAF1A, TLX3, UCN,
PODXL2, FBXL16, SNRPA, DNAAF3, BUD23, PRICKLE3, HOXC10, CSPG5, KIAA2013, SIGMAR1, ZNF777, KIF22, CPSF7, HAUS7, AGAP3, RPUSD2, ATP5MF-PTCD1, ASIC3, ATP6V0C, ILF3, SCAMP3, RASIP1, EFNA3, KCNE5, DUSP8P5,
PRDX2, AKAP17A, USP5, CD320, CCDC97, NOB1, THAP4, ZNF653, RING1, CMTM1, GADD45GIP1, PRPF19, ENTR1, HCN2, ZNF580, G6PC3, SARS2, GCGR, BBLN, OTX1, POLR2E, ELK1, SDF4, DOHH, ORAI1,
ZMYM3, UBL7, CCNP, PLOD3, CDIP1, HSPBP1, ZDHHC11B, LY6K, PRSS21, TMED9, COLGALT1, NOLC1, MDH2, DRD4, IQSEC2, AMH, RP11-977G19.10, TWNK, RNF40, BCAT2, SETD1B, NR2F6, TUSC2, FAM222B, HEY2,
MYDGF, GPATCH4, SLC25A39, LTBR, MADCAM1, GOLGA8UP, MED12, MAP7, SF3B2, RBPMS2, FIZ1, PLOD1, TAB1, P2RY11, PRRT1, ADGRE5, MMP15, DHX37, ITPKA, SHMT2, UCP3, DOK4, RBM42, CACTIN, CXXC1
